GO term: plasma membrane pyruvate transport
Species: Escherichia coli K-12
Database: Gene Ontology annotations
Description: The directed movement of pyruvate, 2-oxopropanoate, across a plasma membrane.
Identifier: GO:0006849
Parent terms: is a pyruvate transmembrane transport
Aspect: biological process
Evidence codes: IBA biological aspect of ancestor; IDA direct assay

Genes annotated directly (2):
- btsT (pyruvate:H(+) symporter): acts upstream of or within, IDA PMID:29061664 | involved in, IBA
- cstA (pyruvate transporter CstA): acts upstream of or within, IDA PMID:33260635 | involved in, IBA
